FOXJ3 (forkhead box J3)
Homo sapiens, ChEA3 tissue library, breast

Content: genes co-expressed with the factor in samples of this tissue

Co-expressed genes (300):
CNOT1, USP24, ZMYM4, EFCAB14, LATS1, SOS1, GPBP1L1, NUP153, OTUD4, ZFR, PUM2, ZBTB21, MTMR12, ANKRD17, DCAF1, SCAF4, QSER1, TAB2, RNMT, ASXL2, ZKSCAN8, LRP6, ICE1, SLAIN2, WASL,
WAC, RAPH1, DDI2, SIRT1, STRN, YTHDF3, NCOA6, RNF38, NFAT5, YES1, FOXJ2, HIVEP1, RIMOC1, MED14, ZNF507, ATF2, UBQLN1, PICALM, G3BP2, RBM33, PATL1, DDX3X, QKI, USP34, YY1AP1,
CLOCK, PIKFYVE, ARFGEF2, KDM6A, PUM1, RLF, PROSER1, UBR4, WNK1, RNF111, MKLN1, NR2C2, ARK2N, SPEN, CREB1, DYRK1A, TP53BP2, BICRAL, KLF11, PITPNB, AGO4, HP1BP3, STIL, KIF1B, PKN2,
ETV3, ZFYVE9, BLTP3B, PJA2, CSNK2A1, OGT, SP1, MLLT10, RP11-598P20.3, ZZZ3, AFF1, RLIM, PRPF8, KLF3, FBXO30, GATAD2B, HNRNPU, GSK3B, ZNF384, PPM1B, ZBTB33, WDR48, WDFY3, NRDC, DCAF12,
EML4, FAM168B, EIF4EBP2, AGFG1, MTRR, HNRNPR, TRIP12, ASH1L, USP25, SMG1, ZNF318, ZFP91, EIF4G2, GOLPH3, TAF2, TNKS, KLHL15, DENND11, PTAR1, UBAP2L, ATF7, EPS15, GFPT1, FEM1C, ZNHIT6,
ATF7IP, PLEKHA8, SOS2, HUWE1, MEF2A, CANX, RP11-244H3.4, VPS54, CTC-325H20.7, USO1, FUBP1, NFYA, MAPK1, HIVEP2, MIB1, SOCS5, SLC25A36, AFF4, BMP2K, DNAJC13, NIPBL, MTMR3, AC069282.6, MTF1, RP11-274B21.1,
ELK4, SIN3A, PRKAA1, LARP1, PRKDC, MPDZ, RBBP4, BTBD3, TENT4A, MYSM1, SERTAD2, TOPBP1, ZMYM1, HSPA13, PRR14L, ARL5B, SCAF8, WDR35, SNRNP200, KPNA4, CD2AP, CEP192, TMEM123, USP9X, DOCK9,
KLHDC10, TUBGCP3, CLINT1, SPAG9, WWTR1, TJP1, RNF169, ADAM17, SPIRE1, MED23, ANKRD13C, INO80D, NUP98, HEATR5B, ARCN1, SEC24A, MBNL2, SP3, ZMYM3, HELZ, UBN2, TAF1, CCDC93, SMCHD1, ARHGAP21,
UBE4B, NPM1P8, PHF3, STK35, CRY1, TCF12, CCNT2, SMG7, RNF103, YOD1, TAOK1, CAPN7, RAPGEF2, ZNF518B, ZBTB5, UHMK1, PHF10, ZFP69B, CUL3, ZNF146, LRRC40, GORASP2, EP300, CAPRIN1, TGOLN2,
SMC5, CREB3L2, FNDC3A, NUP160, YLPM1, GABPA, LMAN1, XPO6, RP4-631H13.6, PRRC2C, USP12, DCAF17, SSR1, LSM12P1, BCL9, ZNF449, NCKAP1, VEZF1, DDX17, AKAP11, CHAMP1, CBLL1, BRPF3, SAP130, C21orf91,
UHRF2, MAP4K3, BRWD3, SYNJ1, PTPN11, PHF8, PLAGL2, AFDN, ZNF644, CILK1, FCHSD2, SMARCAD1, TENT2, RIC1, PTBP3, OTUD3, CTTNBP2NL, ZNF510, XPO4, ZNF207, NUP214, HIPK3, RANBP9, RPL23P2, SPIN1,
TAF4B, TARDBP, WEE1, CKAP5, TEAD1, MTND5P14, DYNC1H1, BTAF1, PIK3C2A, NF1, TCEA1, TRAPPC8, NOTCH2, HS2ST1, LSM14A, SPIN4, UBXN2B, MACF1, SUPT20H, STAM, BPNT2, ALMS1, SRRM1, ATXN1L, OSBPL11
